# CCT4

Organism: Saccharomyces cerevisiae
Source: Enrichr library PPI Hub Proteins
Set type: proteins that physically interact with the named protein or belong to its complex
Resource: http://amp.pharm.mssm.edu/X2K

Genes (218):
AAP1 ACC1 ACS2 ACTA1 ACTA2 ACTB AHA1 AI1 ALY2 APE2 ARP3 ART5 ASN2 ATP11 BPL1 BUD2 CBC2 CBR1 CCC2 CCL1 CCNE1 CCT2 CCT3 CCT6 CCT7
CDC20 CDC39 CDC55 CDK9 CDT2 COP1 COQ8 COS2 CPA2 CSE2 CTF4 CTR9 CUL3 CYM1 DAM1 DBP8 DBP9 DED81 DEF1 DIA2 DNF3 DOC1 DPH2 DSL1 ECM10
ELA1 ENO1 ENO2 FBA1 FIP1 FKS3 FOL3 FZO1 GABARAPL1 GCN1 GCN2 GCN3 GIM3 GIP3 GLN4 GLT1 GPG1 GPT2 HAP1 HCA4 HGH1 HHT1 HIF1 HNRNPH1 HOF1
HOS2 HOS4 HSP78 HSP82 HUL5 IDP3 IGBP1 ILV3 ILV5 IML2 INP51 INP54 IOC2 IRA2 IZH4 LAG2 LRE1 LSP1 LTE1 MAE1 MAP1LC3A MAP3K1 MAP3K3 MAPK13 MBP1
MEPCE MFT1 MLP1 MRD1 MRP8 MSH1 MYC NCL1 NIP100 NPA3 NPL3 NUG1 OSH7 PET8 PEX4 PFD1 PFK26 PGK1 PHM7 PHO4 PIL1 PLP2 PMA1 PMT1 PNP1
POB3 POM152 POP1 PPE1 PPP2CA PPP2CB PPP2R2C PPP4C PRE4 PRP19 PRP8 PRPF40A PSA1 PSH1 PYK2 RAD50 RED1 RELA RFA1 RFWD2 RGT2 RMD5 RPC34 RPL15A RPL22A
RPN1 RRI2 RRP1 RSC4 RTT106 SAM2 SAS10 SDA1 SEC31 SEH1 SEN1 SET6 SFI1 SGT1 SHP1 SIL1 SIN3 SIS1 SIT4 SKG3 SLC1 SLC2A4 SMC2 SNT2 SPP1
SPR3 SRD1 SRO9 SSA1 SSA2 SSA4 SSB1 SSE1 STB6 STK24 STRN STRN3 STRN4 SUA7 SUI3 SVL3 TAZ1 TBK1 TBS1 TCP1 TDH3 TEF1 TFS1 THP2 TOR1
TRS120 TSC11 UBP13 ULP2 URA3 USO1 VAM6 VMA4 VPS3 WDR16 YJU2 YKU80 YME2 YPT11 YSP2 YWHAB YWHAZ ZRT1
